Organism: Bos taurus
Source: Gene Ontology annotations
Aspect: biological process
Evidence codes: IEA electronic annotation

Genes annotated directly (1):
- LSS (lanosterol synthase): involved in, IEA

GO term: triterpenoid biosynthetic process
The chemical reactions and pathways resulting in the formation of triterpenoid compounds, terpenoids with six isoprene units.
Identifier: GO:0016104
Synonyms: triterpenoid anabolism; triterpenoid biosynthesis; triterpenoid formation; triterpenoid synthesis
Parent terms: is a triterpenoid metabolic process; is a terpenoid biosynthetic process
